Transcription factor: ZNF880 (zinc finger protein 880)
Species: Homo sapiens
Database: ChEA3 tissue library, other lower GI
Content: genes co-expressed with the factor in samples of this tissue

Co-expressed genes (300):
MYCBP, ZNF528, ACP6, FAIM, NEK1, STX19, TLR5, KIAA1143, GMNN, ZNF814, C18orf32, ALG11, PTS, AP1S3, DNAJC15, HMGB3, BARD1, FOLR1, KIF27, DNAI3, GTF2H5, RPAP3, OMG, ST3GAL6, LYRM7,
SPAG16, SCGB1D2, OCIAD2, ERLEC1, DRC9, ATP6V1H, ANKUB1, HMGN3, NPHP1, MPPED2, BET1, SLC25A48, TESMIN, SPAG8, PIR, TSLIG2, YARS2, SNTN, MRPL19, JHY, MASTL, DNAI7, EFCAB10, LLPH, CETN3,
NME7, FSBP, ABRACL, ANKRA2, TPD52L1, AMN1, DENND2C, BCAP29, ODAD4, METTL25, FXYD4, STXBP6, AASDH, CKMT2, PPP2R3C, TEC, SVIP, DCDC2B, LCA5, TRMT10A, ZNF750, PEBP4, KBTBD3, SPATA17, CST1,
ZNF611, CEP57L1, RPF2, CCDC146, EFHB, OSCP1, OFD1, DNAH6, RP11-159H20.3, RWDD3, NSMCE2, SLC1A3, ZNF738, DUOXA1, BOLA2P1, ECT2L, DNAI1, NFXL1, FAM120B, CCDC39, ETFRF1, TMEM67, ZNF226, EXOC6, PPP1R42,
DNAH11, RSPH4A, SUB1, TASP1, GMPR, CYB5A, TSTD1, AKAP14, ATP6V1G1, ATG12, VWA3B, DLX6, COA8, FARSB, PPHLN1, ZNF846, IFT56, MAGOHB, LEKR1, TM2D1, RP1, GNG11, CCN3, ARMC3, KCNMB2,
ANKRD66, SLC25A53, NAPSB, WFDC2, CCDC81, COA5, HEY2, APOO, ADK, SOX7, NEK11, MTHFD2L, ZNF708, METAP1, PIGP, TCEANC, KIF9, FAM216B, EFCAB12, TLCD1, AGBL3, ZNF85, NEK5, FBXO16, RSBN1L,
DBT, LPAR3, RP11-717K11.2, DNAI4, ZNF547, DLX5, FYB2, AK9, CLXN, CSRP2, AK7, SPA17, IFT74, GPATCH2, KCNRG, HOXB7, MTRNR2L12, DNAH12, PIH1D2, CEP70, MLF1, RIBC2, ASCC1, RNF183, GTF2H2,
CFAP57, SPAG6, TXNDC16, GRM7, ZNF439, CAPSL, ZNHIT6, PTER, SPEF2, SMIM22, APOBEC4, MAP3K19, THOC7, DRC2, SLC7A4, COX17, GTF3C6, CFAP210, CDHR3, TSGA10, EPPIN, ZNF546, NME5, KHDRBS3, KRR1,
OTUD6B, SPATA4, TAF1D, ZNF836, CCDC15, OARD1, SPAG17, NEMF, GGCT, ENKUR, ITGB3BP, RBIS, CTC-559E9.6, PCLO, LANCL3, CFAP263, PDCD6IPP2, CCDC138, COPS5, CST4, SMIM14, SENP7, HSBP1, GLRX2, ANKRD37,
PCBD2, CRIPT, ZNF93, ZBBX, SORBS2, STOML3, ZNF570, GJB6, KIF3A, CLUL1, FAM221A, BMPR1B, SCGB1D4, MRPS17, NUCB2, CIMAP3, YAF2, TMEM14B, CITED4, ZNF582, ADGB, QRSL1, LRRC46, ESCO1, KRT10-AS1,
ZC3H6, MPC1, SANBR, DNAAF11, ZNF829, EBLN2, ZNG1C, ZNF573, RIIAD1, CCDC30, PSMA3, MRPS28, LSM8, DRC8, IRAK1BP1, DTNB, LRMDA, ZNF749, DYNC1I1, SPTY2D1, DNAH7, PREPL, DRC12, PRB3, DNAH3,
GSTCD, C11orf71, NFIB, DCLRE1C, CHURC1, MSX1, CRPPA, ANO10, EAF2, CCDC170, NDUFC2-KCTD14, CFAP95, NME9, RP11-255H23.2, FANK1, ADAMTS8, PTPN2, ZNF714, TMEM161B, STAC, ATP23, CDC5L, ZNF429, TXK, IFT81
